GO term: regulation of phospholipid metabolic process
Species: Sus scrofa
Database: Gene Ontology annotations
Description: Any process that modulates the frequency, rate or extent of phospholipid metabolic process.
Identifier: GO:1903725
Synonyms: regulation of phospholipid metabolism
Parent terms: is a regulation of lipid metabolic process; is a regulation of phosphorus metabolic process
Regulates: regulates phospholipid metabolic process
Child terms with annotated genes: regulation of phosphatidylinositol dephosphorylation (3); regulation of phospholipid catabolic process (2); regulation of phospholipid biosynthetic process (11); regulation of phosphatidylcholine metabolic process (4); regulation of cardiolipin metabolic process (2); negative regulation of phospholipid metabolic process (2); positive regulation of phospholipid metabolic process (11)
Aspect: biological process
Evidence codes: IEA electronic annotation

Genes annotated directly (1):
- GNB3 (G protein subunit beta 3): involved in, IEA

Further genes annotated to more specific terms (20):
ENPP7 PITPNM1 SCARB1 NR1H4 PITPNM2 ABCA3 MTMR9 DNAJC19 PLCH2 PDGFB ACSL3 MFSD2A HTR2B HTR2A DGKH SPATA18 MTMR3 ABCA2 HTR2C MTMR2
